Gene list: Cholestasis (part 1 of 2)
Species: Homo sapiens
Database: Harmonizome dataset CTD Gene-Disease Associations
Link: http://ctdbase.org/detail.go?type=disease&acc=MESH:D002779
Set type: disease
Association: gene-disease associations by manual literature curation
Measurement: association by literature curation

Genes (3828):
MIR875, SLC23A2, CYP3A5, FGA, RELA, IGF1, CYP27A1, EGR1, MIR218-1, F2RL3, MIR185, TNF, CYP8B1, MAPK14, MAPK13, CYP2B6, MIR337, BLVRA, VCAM1, NOS2, SLC51A, SLC51B, CYP7B1, MIR24-1, MIR27B,
ICAM1, SNAI1, CYP7A1, MIR361, NQO1, CXCL2, CXCL8, SLC23A1, HSD3B7, CCL7, MIR411, SERPINE1, PDYN, NR1H4, NR1H2, NFE2L2, NR1H3, ABCC2, ABCC3, MIRLET7B, MIRLET7I, POMC, RDX, MIR190A, IL6,
MIR377, ABCB11, MIR130B, SERPINA1, MIR99A, CASP3, ABCB1, CYP3A4, IL1B, CAT, BCL2, CCL2, BAX, TP53, TGFB1, HMOX1, PTGS2, VEGFA, SOD2, DDIT3, AKT1, CDKN1A, IFNG, NR1I2, CASP9,
JUN, NR3C1, MAPK1, FAS, MAPK3, CASP8, CYP2C9, MPO, FOS, CYP1A2, PRL, CCND1, ABCC1, SOD1, CXCL1, MYC, GSTP1, ABCC4, IL10, LEP, TAGLN, BCL2L1, AGT, CXCL10, NFKB1,
ALB, CYP1A1, UGT1A1, STAT3, SLC22A2, ABCB4, F2, CYP2D6, TIMP1, PARP1, KCNH2, IGFBP3, PPARG, ABCG2, APP, BIRC5, COL1A1, PPARA, MMP2, MMP9, NR1I3, HSPA5, NOS3, EGFR, NFKBIA,
RB1, GADD45A, CDKN1B, PLAT, S100A9, CYP2C19, EDN1, E2F1, IL4, FASLG, IGFBP1, CYP2E1, IL1A, GSK3B, GSTM1, INS, HMGCR, GCLC, TNFSF10, HIF1A, CASP7, ASNS, SLCO1B1, CALR, MKI67,
GPT, HSPA8, HMGCS2, STMN1, DUSP1, H2AX, APOA1, PCNA, MMP3, FASN, CCL5, FABP1, F3, SLC22A1, MAPK8, ALDH1A1, CAV1, SLC22A7, GPX1, LDLR, CLU, NR0B2, TFRC, IL2, SREBF1,
CFLAR, CTNNB1, RRM2, KRT8, PTGS1, ATF4, CCND3, PON1, ABCA1, CTSL, POR, FN1, ATF3, NUPR1, INHBE, GSTT1, CYCS, SLC10A1, EGF, SPP1, CCN2, CD36, CD14, EPHX1, APOE,
S100A8, HSPA1A, CDK2, CYBA, MCL1, PCK1, ACTA2, SCD, APOB, BID, LOX, NPPB, SLC2A1, PKLR, CCL3, HGF, HMGCS1, STAR, UGT2B17, GSR, BAD, CDK4, LPL, FMO1, GSTA1,
HSPB1, STAT1, HMGB1, CYP1B1, ANXA2, DEPP1, KRT18, SNCA, CEBPB, HNF4A, PDK4, SLC3A2, GFAP, CCNG1, ODC1, GSTA2, LBP, GCLM, TXNRD1, IL18, IL12B, COL3A1, ARG1, TNFSF11, VIM,
LHB, SLC2A3, TNFRSF1A, ALAS1, UNG, TNFRSF10B, THBS1, CCNB1, CYP2C8, CREB1, XBP1, FGB, LCN2, FOXO1, ACSL1, G6PC1, CEBPA, ANGPTL4, IRS1, CPT1A, LSS, C3, CD44, IGF1R, FABP4,
HSD17B4, BAK1, CASP6, EIF4EBP1, VDR, PHYH, RAD51, BDNF, AIFM1, TNFRSF11B, CXCL12, SMAD3, XIAP, FSHB, SLC22A8, ACACB, MMP13, ADIPOQ, CCND2, SLC10A2, REN, PDE4B, MAPT, IL5, GDF15,
G6PD, MT1A, AR, UGT1A6, CDC6, HSPD1, RXRA, TF, WIPI1, CCNB2, OTC, FGF2, TIMP2, PMP22, PRC1, EIF2S1, GSS, COL18A1, FST, SELE, CRP, NCF1, APAF1, GPX2, GPAM,
TK1, RHOA, MDM2, FKBP5, ABCG5, LIPC, MMP1, ANXA3, THRSP, TRIB3, FADS1, FDFT1, CTSB, SULT1A1, BTG2, GSTM3, FADS2, CYP19A1, SPARC, PLG, SCARB1, XDH, MTOR, CES2, ACOX1,
THBD, HRAS, LMCD1, TFF3, CEBPD, CALM1, NRP1, MSMO1, AHR, SQSTM1, PPP3CA, GSTA3, BNIP3, COL1A2, ECH1, AURKA, ACADM, CYP4A11, ASPM, PLA2G4A, CDK1, HPN, CDKN2C, NDRG1, SOCS3,
NGF, CP, DPP4, SELL, IDI1, F2R, PTK2, BBC3, SLCO1B3, FMO3, IL12A, KIF20A, CDH1, PTEN, ALAD, SLC22A5, CYP26A1, KIF2C, WEE1, RELN, ALAS2, SULT2A1, CHEK1, KLF9, MYBL2,
BCL2L11, IGFBP2, PDLIM7, GJA1, ID2, HERPUD1, CYP24A1, S100A6, TJP1, DNMT1, TUBA1A, ITGAM, SRXN1, CREM, SLC1A2, CEACAM1, CD55, IGFBP4, ORM1, PPARD, MAPK9, ALDOA, GSTM2, PRKCA, CCNA2,
DUT, EDNRB, INSIG1, GPX3, IFRD1, CITED2, TGFB2, PPARGC1A, PDGFB, HSP90AA1, ME1, SHCBP1, FDPS, ASL, NUSAP1, ALPL, PRKCD, MAN2B2, SLC27A2, ACTA1, CAMK2A, MAP1LC3B, GOT1, ACSS2, MAOB,
TIMP3, ST3GAL1, MAP2K6, INSR, CDKN1C, CRYAB, JUNB, MBP, AURKB, RHOB, INHBA, KLF2, FABP2, MMP14, GAPDH, PRLR, BMP7, APEX1, ID3, MYH7, NOS1, NR4A1, ASAH1, ACADL, POSTN,
ANXA5, CHUK, TLR4, OAT, HMMR, NCOR1, SP1, GAMT, SLC6A6, TEK, BMP4, BMP2, TGM2, MT2A, PTGDS, EFNA1, NPPA, CCNE1, PLLP, DEPTOR, ABCC6, ESR1, GH1, ACLY, UGT1A3,
CYP17A1, HNRNPAB, GCKR, PDPK1, PRDX2, RFC3, ENC1, MAP2K3, SMAD7, PFKFB3, NME1, NGFR, UCP2, ADAMTS1, COL6A3, NCOA1, GSN, TAT, APOA4, PIK3R1, LGALS3, RPS6KB1, CSRP3, IL1RN, SLC2A4,
DRD2, GPNMB, CDC25A, SERPINC1, MGP, ANGPT2, FHL2, ECI1, NOX4, UGT1A8, ALDH2, MAOA, ELOVL2, HSPH1, NAMPT, DHCR7, PPL, CKS2, ACO1, GSTT2, VCAN, BCL6B, RETREG1, SLC13A2, EIF2AK3,
PRKCB, HADH, CDH2, NR2F1, BICD2, TOP2A, MCM7, SLC22A3, SERPINA3, DNAJB1, EPHX2, NRIP1, STAT5A, ADM, HSD3B1, NR3C2, GNAT1, RAC1, SLC16A1, MAF, MCM5, RPA2, MGMT, LEPR, CASP12,
ACO2, BUB1B, FKBP4, AP3S2, RHOBTB3, CTH, FTH1, TPI1, CRIP1, CMBL, CDT1, SLC22A6, PHB1, VLDLR, DHCR24, ID1, UBC, PPP1R2, CDKN3, CXCL5, CCNG2, CRH, IL1R1, DHFR, GHR,
GCK, EGR2, PIK3R3, DLAT, UCK2, UGCG, KLF6, IGFBP5, PDGFA, EHHADH, EPAS1, MGST1, ARL6IP5, AFP, ARC, EZH1, JUND, SELP, PPP1R15A, KLF4, HMGB2, ELOVL6, SHMT1, GPAT3, MAP2K1,
RXRG, SOX9, RPS6, G0S2, TSC22D3, AP1S1, FLOT1, RAB30, PDGFRB, C1S, ISYNA1, ARHGDIA, RNASE4, HSPA9, CD68, HSD11B1, CASP1, ABCG8, SLC12A3, NFIB, RAMP1, SPON2, ENPP1, IL15RA, ABCG1,
TAC1, ATP2A2, ADIPOR2, SLCO2B1, CYB5R3, PPP1R1B, TDO2, UBA52, OAF, PYGL, HPGD, MCM6, NR1D1, CHKA, SORT1, TYMS, TEX261, ITGB1, ETS2, WNT5A, SESN2, SDC2, LPIN1, MYH6, FNDC4,
GRN, SLC1A5, CBR1, ACHE, DMAC2L, GLS2, BUB1, MARCKS, MCM4, RAF1, GRB10, PLK4, MEP1B, ITGB2, KDR, MTHFD2, CD40LG, TGFA, AKR1D1, GAP43, CYP51A1, DUSP6, BIRC3, NREP, PER1,
E2F8, GNAS, ATP5F1B, ATP1B1, FABP3, PTGES, TLR2, SRM, TMEM97, PRIM2, DLC1, AGER, DHRS3, AOX1, PRDX1, KRT19, RCOR1, SDF2L1, TXN, MAD2L1, GRB7, ST13, FOXO3, CALCA, PRELID3B,
DDIT4, SRC, PC, STC1, SERPING1, RGS4, PBK, F10, SESN1, FCGR2B, PECR, DSC2, TNC, MRPS18B, LITAF, SOX4, MTTP, ANXA1, HSF1, FOSL1, CPT2, SDC4, CDK7, RARB, PRNP,
CKS1B, TALDO1, ADD3, STIP1, DES, ANXA4, GAL, S100A4, SLC25A4, TM4SF1, CDA, CFB, HDAC1, SMAD2, SLC19A1, ASS1, HSPA1B, BRCA1, TH, GDPD3, SLBP, SELENOM, ITGA2, RND1, PTMA,
BTG1, SERINC3, INHA, BCAR3, LIPG, GINS1, CASP2, HSP90B1, TFPI, CXCL14, UCP1, B3GALNT2, GRB14, HSPA4, SRGN, ADCY6, TGFBR2, HSD17B2, AKT2, EIF4E, AK4, GSTK1, FGF1, OCLN, RAMP2,
HAL, CBS, MAP1A, FANCL, OAS1, SGK1, ITPR1, ATP7A, SREBF2, TRAF5, SIRT2, SERP1, AACS, GLUL, PRKCE, FOSL2, SLCO2A1, PRKACB, LOXL1, ENO3, PF4, PHLDA2, PKM, CXCR4, TTR,
DKK1, SLC47A1, MAG, ARAF, CYP39A1, CLPX, DBP, BIK, CENPA, THRA, SLC40A1, PIGA, GAS1, HSD11B2, EPO, CDC20, IRS2, SOCS2, GATA3, HSPE1, CYP3A7, TTK, CLDN1, SAT1, AADAT,
SLC4A4, AS3MT, CROT, TPD52, RAB31, NCOA2, HP, GSTO1, GJB1, SERPINH1, HSPB3, BMP2K, LAMC2, CYBB, KNG1, COMT, PTTG1, CMPK2, CDC42, FGFR1, BGLAP, VCL, F7, AQP1, FLT1,
PRKAA1, CCNE2, CX3CL1, ANKRD1, MELK, BACH1, PA2G4, ART3, CYP4B1, SDC1, SNTG2, DNASE1, TGIF1, CA2, DCN, PMAIP1, JAK1, SLC7A5, DNAJB4, MAP2K2, BIRC2, CUBN, TAP1, NT5E, RACGAP1,
IRF7, CAPN1, BTG3, LGALS3BP, SOCS7, NID2, PRKD3, TRIB2, BAAT, GFRA2, PTPRO, PNPLA3, SALL1, NFKBIZ, PROS1, FOLR1, ACE, ORM2, SLC16A6, CCN1, NAT2, KPNA2, KIF23, SQLE, CSF2,
BBOX1, GAB1, RORC, PSMB3, NOLC1, SPAG5, PRKAA2, FBLN1, NXPH3, DDC, CFD, FBN1, DBI, ACAT2, EIF5, LZTFL1, DNAJC9, GBP2, HADHB, FNBP1, RBBP8, ANGEL2, CDC25B, CYP46A1, PSMA4,
HNF1A, VASN, CTSS, NEDD9, PROC, NPY, CHEK2, OSBPL10, POLE4, ATP8B2, SDS, PCTP, BIN1, CA12, FSCN1, TUBB, PSEN1, CD86, PLTP, PVR, CAMK2B, ADH4, UBE2T, FMO5, CYP11A1,
ITGA3, COL6A2, FBXO32, NEFH, PDIA4, ZEB2, CKB, HSPB6, CADM1, ADAM17, ACADVL, TMSB10, CSNK2A1, INSIG2, LIF, BHLHE40, CHDH, S100A10, LMNB1, DIO1, GRIA1, NPVF, GPT2, SLC15A1, POU2F1,
GSTZ1, STAT6, IL33, CA3, TFPI2, DUSP10, SLC6A8, HBB, GSTA4, SCG5, TBX21, AREG, CENPF, RAD50, PAH, HIPK2, NHERF1, KRT17, SMPD1, PLA2G2A, CDCA7, NPY1R, LPO, SELENBP1, SPHK1,
EIF1, TIMELESS, FYN, RGS2, TNFAIP3, OGG1, IKBKB, NAT1, PDGFRA, TRPM6, ANGPTL3, MANBA, TTL, SH3BP2, TIMM17A, CES1, CAPN2, BCL3, NR2F2, NUCLEOLIN, S1PR1, B2M, ACTN1, GPC1, CAV2,
HIGD1A, DBN1, ENPEP, CDK5, SUCLG1, ALDOC, UBE2C, ALDH3A2, DIPK1C, ERP29, ARRDC3, PPIC, CDC14B, TJP3, HEXA, LMNA, GLDC, CHAF1B, PCDH7, GAS6, LSP1, MXRA7, PHF1, ULK2, SNRNP25,
SIRT1, DDAH1, GPD2, RASD1, GGT1, RARA, HAVCR1, TGFBI, PTK2B, SPON1, CHORDC1, PALLD, ARNT, CCL11, HSP90AB1, A2M, MMP10, ATF5, MCM10, ASGR1, PMVK, NDUFA5, ACTB, NUS1, MAT1A,
DGAT1, GPD1, PSMD12, HMBS, JAK2, BDH1, MYLK, TES, SORL1, F8, TSC22D1, CYB5A, CAV3, HMGN3, HIBADH, GPLD1, KRT23, PHGDH, EGLN3, FGF21, NRG1, GADD45B, SPDL1, IRF9, LY6E,
HTR2C, S100B, CSF1, SLC7A11, HSPA4L, CISH, VNN1, CDO1, ACAT1, EXO1, DCAF8, MTFR1, AP2M1, NPHP4, BET1L, TDG, SORBS2, ANGPTL2, TIPIN, AQP3, FOSB, PDIA3, PGD, HPRT1, PSMB2,
TPD52L1, USP18, PDCD4, SLC27A1, ATP8B1, PTP4A1, LTF, DIS3, WNT4, FEN1, NDRG2, DNAJC3, MAP3K5, CFI, CTSD, OLFML3, RPS6KA1, ASPH, CSRP2, NSDHL, GREB1, SMC2, BST2, FMO2, ZEB1,
MEF2C, CKM, SLC2A5, PXMP4, SARAF, TMEM98, PI4K2B, CSF3, RND3, NES, CLDN4, FAAH, PLSCR1, DNAJA1, PIK3CA, AVP, SLC2A2, PLA2G12A, TSLP, ATG4B, OSBPL7, RNF152, GPR39, SRD5A1, RAD51AP1,
LCAT, APOC1, NCAPH, TCF19, TRAF2, RBM3, FABP6, DNAJC5, RAD17, GADD45G, FGG, SLC11A2, DACT1, GNG11, DTYMK, ETFDH, FOXM1, RBP4, IGFBP6, ACOT1, ISG15, MIF, KCNN4, TOB1, ACSL5,
ADA, MVD, GATA4, CREBBP, IPO4, UQCR11, TIFA, GTF2IRD1, GRINA, SNX10, TCF3, SLC22A9, RPS6KA2, RHOQ, IRF6, DRD1, PLAU, CUEDC2, PCSK9, CKAP2, LUM, CPS1, DIABLO, ITGB5, TFDP1,
GRIA2, ANLN, MYH10, ELOVL5, VWF, NFKB2, VGF, MRPS6, PPP3R1, KLF15, NFATC3, EIF4B, HBEGF, PRTN3, TOB2, PALMD, MACROH2A1, RSPRY1, ACBD7, SLC6A4, ENPP2, UGT1A10, DGAT2, TUBB3, EIF2A,
GAST, MCAM, PSRC1, FOXA2, MAL, NUCB2, ISLR, MAT2B, RAB43, CAMKK2, HFE, HSD17B11, CAVIN3, RIOK3, CACYBP, PERP, TCF7L2, BECN1, ADORA2A, GCG, THNSL2, RSAD2, NCAPG, ABCD3, ANGPT1,
RPS14, SELENOP, IL2RA, PLIN2, PRKCZ, GSDME, SERPINB9, RIPK2, IFI44, CRK, SFXN1, UGT1A4, DTL, FCGR2A, HIVEP1, HNRNPDL, ATF2, ENO1, TFF1, MAPKAPK2, GEM, PSAP, SLC39A8, BACE1, C1QA,
AVPR1A, PECAM1, PCK2, AKR1C2, PLAUR, ERBB2, TCAP, H3-3A, TRIP6, TM9SF2, PDE1B, LDB2, SLC17A6, RBM24, CRIM1, PALM2AKAP2, PPIB, CAMK2N1, NET1, MEF2A, KDELR3, E2F3, PSMC3IP, ST3GAL5, PAPSS2,
IL23A, PLK3, MVP, HTRA1, ABCB5, KLF5, KCNK15, HTR1A, HTR2A, LGALS1, MCM2, UGDH, AXL, NAP1L1, TACC3, NOL3, APOA2, PRKAR2B, NPC1, PCSK6, MAP4K4, ACADS, TTPA, RBBP6, NFIC,
ETHE1, ADCY9, AQP2, GALNT10, SMTN, MAP3K4, BMP5, COL15A1, HAT1, ATF6, ABCC5, B9D1, GTPBP1, MLX, DLGAP5, ACTC1, GRIA3, COL11A1, MGST2, TNNI3, HOMER1, DIO2, PLA1A, SLC5A3, H2BC21,
NAB2, ACSL6, APLP2, HAO2, ATM, ATP7B, SKP2, PLPP3, SLC20A1, HSPA2, PNLIP, NR5A2, ECE1, CPM, FARSB, ABHD14B, LY6D, TTLL11, MYL10, PDILT, PHLDA1, RFC5, ETV5, CCT3, ACACA,
LYN, CDCA8, S100A11, PLOD2, CENPE, BCAT1, SCP2, LIFR, DNAJC15, ZC3H13, C4A, SAT2, COL4A1, BAIAP2L1, RPA3, SEC31A, STAG2, TFR2, PLPP2, FGD4, C4B, KCNJ8, ABAT, GCH1, IKBKG,
OXT, TGFBR1, KEAP1, COX4I1, SLC6A3, RBP1, PER2, SLC30A1, YWHAE, SPC25, CYP2A6, AKR1C3, PSMA5, MRC1, PDLIM1, MTSS1, PGRMC1, CPN1, ENTPD1, WDR1, PRPS1, MYO1E, NDUFA3, COLEC12, RAI14,
NR4A2, TTC23, PTBP2, C4BPB, SLC6A18, PHKA2, ABHD12, L3MBTL3, CDKN2A, ERN1, SLC4A8, CDCA3, ANPEP, IDH2, ECT2, IFIT3, LEF1, DECR1, IGF2, TXNIP, PDK1, SCNN1A, ENTPD5, CD8A, PXN,
UCHL1, PSAT1, CD38, VKORC1, CEP55, FAH, MSH2, TPM1, SERPINB1, LYZ, DNAJC12, CALCRL, CYP2J2, SARS1, SMPDL3A, SLC25A13, CFTR, FAM107A, CIRBP, EZH2, AKR1C1, UGT1A9, DENND2B, SLC6A20, PLCL1,
IDH3G, CENPW, ZNF354A, INHBC, PDK2, PRKACA, NCAPG2, NOCT, GFRA1, GOT2, CHST13, PEDS1, CXCL9, RET, YBX3, CTPS1, TM4SF4, NEXN, GJA4, MBNL1, CRYM, HINT1, COX7B, MYOF, CDCA5,
RFC4, ACOX2, PEX11A, SAA3P, ZFP36L2, IVNS1ABP, TUBB2B, CYB5B, PIM1, RORA, HELLS, TBX3, MRPL40, ALG9, ADCK5, SLC25A19, RHNO1, FASTKD5, TMPRSS4, FADD, CDKN2B, MGLL, LHFPL2, GAB2, GDE1,
ASB13, SOX13, ADAMTS2, ZWINT, RPSA, ACSL3, SCN1B, PDPN, PPIF, RPS20, PFN1, CALD1, RYR2, SLC37A4, S100A1, MPEG1, PAK2, SERPINB2, EDNRA, SPTBN1, ALOX5AP, RBL2, FKBP11, CTSH, IGFALS,
PLK1, TNFAIP2, RPS19, TUBA4A, ITGA1, ABLIM1, SOS1, CALB2, UBE2L3, FOXP3, SARDH, LBH, CHGA, HMGCL, PSMA6, MBD1, REST, CUX2, PADI2, NELFE, HRG, NAA38, RNF144B, SNAPC5, FCF1,
LYPD6, GORASP2, NAALAD2, TSTD1, CDK6, TNFRSF21, ACKR3, FDXR, IDH3A, USP2, CNR1, SLC38A2, CCL20, F5, CERS2, PLEKHF1, TIMM10B, SPTLC2, CCNH, MEST, SGK2, SLC38A4, MID1IP1, CD151, SLC26A2,
SQOR, CRY1, FAM107B, GSTA5, GTSE1, PSMA1, GRB2, SST, CCNF, CD74, ERRFI1, MPZL2, AGPAT4, TTF2, ASGR2, EIF1AX, PPP1R15B, CREB3L3, ADRB2, BSCL2, PSMD4, RPA1, APOM, NOP56, KCNJ11,
PFKFB1, CHAC1, LIMA1, DDT, PKP2, ACTG1, ENPP3, PPP2R2A, SLC1A3, RRS1, FKBP1A, HSD17B3, DCLK1, BARD1, MAFF, IRAK1, ISG20, UGT1A7, AKR1B1, LOXL4, GPR107, AKR7A3, CCL4, LDHA, CCR5,
IGF2R, ROCK1, CALB1, MYADM, PRIM1, ATOSA, COL5A2, TCP1, ALDH7A1, PRKAG2, RERG, COPE, RNASEH2A, MAP4, KCNK1, ATP5F1E, HACL1, PLCE1, MANF, DPYSL3, DAXX, HEPH, HES6, TNFRSF1B, DFFA,
PSMA2, MX1, PLAGL1, SLC6A9, APCS, MTR, BCL6, NTS, PPAT, CREG1, ADCY7, ABHD2, TRPV6, OLFM1, NME4, NFE2L1, MEOX2, IL17RB, PLD1, EEF2KMT, ADIPOR1, GPC4, SLC75A1, NMRAL1, SLC27A3,
LIMK2, AMDHD2, ZC2HC1A, AFMID, RHPN2, AGTPBP1, HOMER2, AGTRAP, ADCYAP1R1, ACP6, ECI2, SYT13, MET, PTCH1, PSMB9, PSMB4, DNAJB9, EFNB2, PTGER2, HRH1, BDKRB1, NDC80, RAN, MAP3K1, PRDX6,
ATAD2, CLIC1, CCPG1, RANBP1, NFKBIB, STC2, PTGER4, TGM1, TNFSF9, SFTPB, GNAI1, GRIA4, RNF19B, PDCD2, PURA, GPRC5C, NPC1L1, GPRC5B, SURF4, SLC16A2, CDS1, TSPAN4, MME, CFH, RASA1,
SERPINA6, GARS1, RHOU, MAP2K5, GYS2, SP3, SLC39A14, GRIN2A, MVK, COL7A1, GZMA, SOAT1, GPSM2, BAZ1A, NFIX, ADPGK, FXR2, TPCN1, NIFK, FER, AP3S1, GDF11, TAF12, ROPN1L, HAMP,
ACAA2, TMPO, GJB2, PLCG1, MFGE8, NFAT5, SLC25A20, CD47, TRIP13, PLCG2, NDUFA13, TYK2, AP1S2, ABCD2, SESN3, RASGRF1, PKP4, FOXA3, PCCB, SATB1, UGT3A1, VIPAS39, PIGY, DPY19L3, NASP,
ABHD4, ABCC8, PGK1, DUSP5, GMNN, SLC1A4, OGA, TPM2, FBLN5, SLC25A5, MASP1, RASA2, SEC14L4, ZNF217, AGPAT5, DDX27, TUBB1, EPC2, GTF2H5, SYNPO, PAFAH1B3, AGPAT2, MMP16, STK38, PLXNB2,
EIF2B4, FRMD6, IL17A, LDHB, IL1R2, TXN2, HSPA1L, PPP1R12A, THY1, PML, GLUD1, MUC1, CRAT, SLPI, PNPLA2, PGR, SIGMAR1, NFIL3, CRISPLD2, ANK3, PBX1, CLCN3, PSMC3, IRAK2, LRP1,
ECHS1, FGF9, RBL1, LPCAT3, MEIS2, EEF1A1, SSX2IP, PTPN21, PKIA, KNL1, MYBBP1A, CALML4, SDHC, MAGED2, SLC3A1, DMGDH, IDH1, KLF10, NDUFS5, DNMT3A, MCM3, CLOCK, CYP4F2, HAO1, CCNI2,
SLX1A, ZFAND6, CSF1R, KCNMA1, LIG1, COL26A1, PGAM1, MYO18A, RNF125, CERS5, PLSCR2, STARD5, HACD4, GLYAT, VPS41, HEMK1, TMEM116, STAT5B, MMP8, FLCN, KIF22, CAD, CCNL1, VDAC1, BAG3
